HES4 (hes family bHLH transcription factor 4)
Homo sapiens, ChEA3 tissue library, prostate

Content: genes co-expressed with the factor in samples of this tissue

Co-expressed genes (300):
GJA4, GABRD, RP5-1115A15.2, HMGB3P10, TAS1R1, TMEM240, ZBTB48, HES5, HTR6, HSPE1P27, SCNN1D, OXCT2, RP11-475E11.9, EVA1B, PLEKHN1, TMEM82, POU3F1, NT5C1A, PSAT1P3, UBL4B, SCB-64M4.1, INTS11, DNAJC19P7, DMBX1, RP11-157D18.2,
AKR7A3, ARL5AP3, RP11-429P3.2, RP11-345P4.11, RP11-223J15.2, RP4-700A9.1, SNRPFP2, MTND2P29, PLA2G12AP1, RP11-386I14.2, RP11-163G10.4, RP4-603I14.3, RP4-609E1.2, NDUFB4P8, RPL15P1, RP11-422P24.9, KNCN, AL357140.1, RP1-159A19.3, RP11-54O7.10, TLR12P, CROCCP1, SLC45A1, CARM1LP, RPL23AP19,
HSPE1P10, RP11-216N21.2, RP11-76N22.1, ACAP3, RP11-456J20.1, GAPDHP74, C1orf159, TAFA3, LRRC37A12P, CHD5, CCDC163, RP5-891H21.5, BMP8B, AP001052.1, RP5-882O7.1, TTC9B, NBPF6, RP11-184I16.3, RP4-533D7.3, AADACL4, RP4-714D9.4, FAM167B, GTF2IRD2P1, CATSPER4, MMP23B,
RP11-26H16.1, CNKSR1, TNFRSF4, AC138035.3, GAPDHP27, MIIP, RPL7P7, CELA2A, FAAH, GIPC2, BRI3P1, SAMD7, MYBPHL, CDCP2, OR8S1, PERM1, GPR3, CRIPTO3, RP11-414C16.1, PRDM16, CCNB1IP1P1, CELA3B, RP4-758J24.4, HSPB9, CCDC172,
HSFY1, RP4-654C18.1, VDAC2P3, RP11-496D1.2, FCN3, EEF1GP7, TIE1, CALML6, GUCA2A, NGF, RP4-740C4.5, RP4-657E11.10, ST6GALNAC3, CD164L2, CYLC2, CT55, ANAPC10P1, ESPNP, DISP3, CELA2B, RPL34P1, SYT6, ZBTB17, ARHGEF10L, AC243945.1,
OXCT2P1, RP13-279N23.2, RP11-404P21.8, CORT, UNC45B, FOXO6, PRSS40A, GEMIN8P4, C1QTNF12, GLRA2, RPL23AP85, RP13-15M17.1, RP11-430L17.1, BMP8A, CLEC4C, AC004158.1, RPS26P31, MSH4, TEX38, FAM229A, NBPF4, RP11-342M1.7, RP11-431K24.2, RP11-305E17.4, RP11-496H15.2,
BTBD6P1, ATAD3B, USP9YP4, RSPO1, C8orf74, SLC2A7, AKNAD1, SMIM1, SLC25A6P3, MMEL1, RP11-91A18.1, AC073476.1, CALR4P, ATXN7L2, RP11-310N16.1, CLCN3P1, MAP1LC3BP1, ZNF684, EPHX4, SLC66A1, RP11-132G19.3, DLGAP3, TPI1P1, ELAVL4, TNFRSF18,
MIB2, FAM43B, RP11-40H20.5, RP5-882O7.4, RP11-201O14.2, TFAP2E, TBX15, CLCNKA, CROCC, DYNLT5, PGAM1P11, UOX, IGSF21, FSHR, CPLANE2, RASGRF1, CIROZ, RP5-1056L3.3, HSD3B2, RNF220, RP11-446E24.4, LRRC10, RP11-490K7.4, AC093826.1, CFAP57,
TMEM61, TNNI3K, RBMX2P3, SDF4, SLC30A2, CROCCP4, KCNQ4, ST3GAL3, RP11-927P21.9, PLPPR4, CCDC24, KIF17, RP11-5P18.1, FAAHP1, RP4-631H13.6, EXTL1, MEAF6, RP1-134O19.3, KANK4, FAM178B, FAM110D, DIRAS3, AL355480.3, CFAP144, PSG5,
RP11-486A14.1, UBE2V2P3, STARD6, KLHL17, NPPA, TARM1, UBE2FP3, GLIS1, LDHC, CFL1P3, AKR7L, RP11-426L16.10, CTC-543D15.1, RP11-487E1.2, MPL, FTH1P1, LURAP1, SYPL2, RP4-730K3.3, GPATCH3, MAGEB10, RP11-96L14.7, RP5-994D16.12, SPAG17, TAS1R3,
RP5-1065J22.4, DCDC2B, ZNF781, RP1-130L23.1, HMGN2P15, CCDC17, CHIAP3, TSSK3, PARS2, RP4-665N4.4, IFNLR1, WNT4, ANO7L1, OVGP1, COL24A1, ADGRL4, BEND5, NENFP1, TLCD4-RWDD3, MKNK1, ANKRD65, SNTG1, RP4-713B5.2, FBXO44, TEKT2,
TNFRSF14, RP4-635E18.9, RPL7P8, MTMR9LP, AMY2A, CFAP276, CPLX4, TAL1, ARMH1, PLA2G5, RP11-767N6.2, WASH4P, OLFML3, SPATA1, RP1-224A6.8, ADGRF5P1, IL22RA1, ARHGEF16, TRIM62, PPM1J, RP5-1052I5.2, HSD3BP5, TP73, PEX14, ZSWIM5
